Organism: Homo sapiens
Source: Harmonizome dataset DisGeNET Gene-Disease Associations
Set type: disease
Association: gene-disease associations curated from genetic association studies
Measurement: genetic association by data aggregation from genome-wide association and other genetic association studies

Genes (7):
ABCA12, ALOX12B, ALOXE3, CDKN1C, IGF2, SULT2B1, TGM1

Set: Ichthyosis Congenita
Link: https://www.disgenet.org/browser/0/1/0/C3536797
